Reactome Pathways 2024
Organism: Homo sapiens
Source: Enrichr
Each entry lists genes taking part in a curated pathway.

AHCY, CBS, CTH, GNMT, HNMT, MAT1A, NNMT, SCLY (Metabolism Of Ingested SeMet, Sec, MeSec Into H2Se)
ABL1, ABL2, CAP1, CAP2, CLASP1, CLASP2, ROBO1, SLIT2 (Role Of ABL In ROBO-SLIT Signaling)
ADI1, APIP, ENOPH1, GOT1, MRI1, MTAP (Methionine Salvage Pathway)
CGA, CYP11B2, CYP21A2, HSD3B1, HSD3B2, LHB (Mineralocorticoid Biosynthesis)
PPIA, GAG, GAG-POL, REV, VIF, VPR, SGTA (Minus-strand DNA Synthesis)
MFN1, MFN2, MYO19, RAP1GDS1, RHOT1, RHOT2, TRAK1, TRAK2 (Miro GTPase Cycle)
PM20D1, SLC25A14, SLC25A27, SLC25A4, UCP1, UCP2, UCP3 (Mitochondrial Uncoupling)
GPHN, MOCOS, MOCS1, MOCS2, MOCS3, NFS1 (Molybdenum Cofactor Biosynthesis)
LTF, RV2895C, BFR, BFRB, IRTA, IRTB (Mtb Iron Assimilation By Chelation)
MAN1A1, MAN1A2, MAN1C1, MANEA, MGAT1 (N-glycan Trimming And Elongation In The cis-Golgi)
BEX3, CASP2, CASP3, NGF, NGFR, YWHAE (NADE Modulates Death Signalling)
CREBBP, EP300, G6PD, MAFG, NFE2L2, PGD, TALDO1, TKT (NFE2L2 Regulates Pentose Phosphate Pathway Genes)
ATF4, CREBBP, EP300, MAFK, NFE2L2 (NFE2L2 Regulating ER-stress Associated Genes)
ABCC1, ABCC3, ABCF2, ABCG2, CREBBP, EP300, MAFK, NFE2L2 (NFE2L2 Regulating MDR Associated Enzymes)
CCL2, CREBBP, EP300, CXCL8, MAFK, NFE2L2 (NFE2L2 Regulating Inflammation Associated Genes)
ADCYAP1, ADCYAP1R1, ADORA2A, NTRK1, NTRK2 (NGF-independant TRKA Activation)
CAV1, DNM2, NOS3, NOSTRIN, WASL (NOSTRIN Mediated eNOS Trafficking)
NR1H3, NRIP1, PCK1, RXRA, RXRB (NR1H2 & NR1H3 Regulate Gene Expression Linked To Gluconeogenesis)
NR1H2, NR1H3, PLIN1, RXRA, RXRB (NR1H2 & NR1H3 Regulate Gene Expression Linked To Triglyceride Lipolysis In Adipose)
MYLIP, NR1H2, NR1H3, RXRA, RXRB (NR1H2 & NR1H3 Regulate Gene Expression To Limit Cholesterol Uptake)
BDNF, DOCK3, FYN, NTRK2, RAC1 (NTRK2 Activates RAC1)
CADM1, CADM3, NECTIN1, NECTIN2, NECTIN3, NECTIN4, PVR (Nectin Necl Trans Heterodimerization)
AP2A1, AP2A2, AP2B1, AP2M1, AP2S1, ATP6V1H, CD8B, S100B (Nef Mediated CD8 Down-regulation)
BRAF, MAP2K1, MAP2K2, MAPK1, MAPK3, RAF1 (Negative Feedback Regulation Of MAPK Pathway)
CCDC88C, CXXC4, DVL1, DVL2, DVL3 (Negative Regulation Of TCF-dependent Signaling By DVL-interacting Proteins)
DCC, NTN1, PTPN11, SRC, UNC5A, UNC5B, UNC5C, UNC5D (Netrin Mediated Repulsion Signals)
ANK1, CNTN1, CNTNAP1, DCX, NFASC, NRCAM, SDCBP (Neurofascin Interactions)
APH1A, APH1B, NCSTN, NOTCH3, PSEN1, PSEN2, PSENEN, YBX1 (Noncanonical Activation Of NOTCH3)
ANK1, CNTN2, DLG1, DLG3, DLG4, NRCAM, NRP2 (NrCAM Interactions)
HCRT, HCRTR1, HCRTR2, NPFF, NPFFR1, NPFFR2, QRFP, QRFPR (Orexin And Neuropeptides FF And QRFP Bind To Their Respective Receptors)
SLC22A11, SLC22A12, SLC22A6, SLC22A7, SLC22A8 (Organic Anion Transport)
DLAT, DLD, PDHA1, PDHA2, PDHB, PDHX (PDH Complex Synthesizes acetyl-CoA From PYR)
SLC30A1, SLC30A2, SLC30A3, SLC30A5, SLC30A8 (Zinc Efflux And Compartmentalization By The SLC30 Family)
MLXIPL, PFKFB1, PRKACA, PRKACB, PRKACG (PKA-mediated Phosphorylation Of Key Metabolic Factors)
ADPRS, APEX1, FEN1, LIG1, PARG, PARP1, PARP2, POLB (POLB-Dependent Long Patch Base Excision Repair)
MLXIPL, PFKFB1, PPP2CA, PPP2CB, PPP2R1A, PPP2R1B, PPP2R5D (PP2A-mediated Dephosphorylation Of Key Metabolic Factors)
CCND1, CCNE1, CDK2, CDK4, CDKN1B, PTK6 (PTK6 Regulates Cell Cycle)
KHDRBS1, KHDRBS2, KHDRBS3, PTK6, SFPQ (PTK6 Regulates Proteins Involved In RNA Processing)
EGFR, GPNMB, HBEGF, HIF1A, LINC01139, LRRK2, PTK6 (PTK6 Promotes HIF1A Stabilization)
HA, M, XK, PNP, NS, BLOC1S6, PBRM1, PB2 (Packaging Of Eight RNA Segments)
